Gene list: spinal muscular atrophy
Species: Homo sapiens
Database: Harmonizome dataset HPO Gene-Disease Associations
Description: A motor neuron disease that is a degenerative neuromuscular disease characterized by motor neuron degeration. (Human Disease Ontology, DOID_12377)
Link: http://compbio.charite.de/hpoweb/showterm?id=HP:0007269
Set type: phenotype
Association: gene-phenotype associations by mapping disease genes to disease phenotypes
Measurement: association by data aggregation

Genes (8):
- DYNC1H1 (dynein cytoplasmic 1 heavy chain 1)
- ASAH1 (N-acylsphingosine amidohydrolase 1)
- VRK1 (VRK serine/threonine kinase 1)
- IGHMBP2 (immunoglobulin mu DNA binding protein 2)
- TRPV4 (transient receptor potential cation channel subfamily V member 4)
- SMN1 (survival of motor neuron 1, telomeric)
- PLEKHG5 (pleckstrin homology and RhoGEF domain containing G5)
- ATP7A (ATPase copper transporting alpha)
